Phenotype: yolk nucleus
Species: Drosophila melanogaster
Database: FlyBase phenotype annotations (phenotypic class, or the anatomical structure affected)
Description: Nucleus that stays behind in the yolky interior of the syncytial embryo following the migration of a subset of nuclei to the periphery from cycle 8. There are around 50 of these nuclei. Yolk nuclei cease dividing in cycle 10 and become polyploid.
Identifier: FBbt:00000057
Synonyms: vitellophage
Parent terms: is a extraembryonic structure; is a cell component

Genes whose perturbation gives this phenotype (1):
- SRPK (SR Protein Kinase): SRPK<PL63> PMID:1905300
